# MP_ABNORMAL_LYMPHANGIOGENESIS

Organism: Mus musculus
Source: MSigDB 2026.2.Mm, Mammalian Phenotype Ontology

any anomaly in the formation of lymphatic vessels from pre-existing lymphatic vessels

Members (14):
- Adamts3 (ADAM metallopeptidase with thrombospondin type 1 motif 3)
- Awat2 (acyl-CoA wax alcohol acyltransferase 2)
- Ccbe1 (collagen and calcium binding EGF domains 1)
- Dstn (destrin)
- Flt4 (FMS-like tyrosine kinase 4)
- Lgals8 (lectin, galactose binding, soluble 8)
- Nrp2 (neuropilin 2)
- Pik3ca (phosphatidylinositol-4,5-bisphosphate 3-kinase catalytic subunit alpha)
- Svep1 (sushi, von Willebrand factor type A, EGF and pentraxin domain containing 1)
- Syk (spleen tyrosine kinase)
- Tbx1 (T-box 1)
- Tie1 (tyrosine kinase with immunoglobulin-like and EGF-like domains 1)
- Vegfc (vascular endothelial growth factor C)
- Zbtb46 (zinc finger and BTB domain containing 46)

Exact source: MP:0008778
